Organism: Canis lupus familiaris
Source: Gene Ontology annotations
Aspect: molecular function
Evidence codes: IBA biological aspect of ancestor; IEA electronic annotation

Genes annotated directly (3):
- A0A8I3NLF3: enables, IEA; IBA
- LOC102152873 (voltage-dependent anion-selective channel protein 1-like): enables, IEA; IBA
- VDAC3: enables, IEA; IBA

Genes annotated directly: enables, IEA (8):
A0A8I3PKJ5, A0A8I3RPF5, CLCN2, GPR89A, SLC17A3, TMEM87A, VDAC1, VDAC2

Further genes annotated to more specific terms (7):
- CLCN6
- TMC4 (transmembrane channel like 4)
- CLCN1
- CLCN3
- CLCNK
- CLCN4
- CLCN5

GO term: voltage-gated monoatomic anion channel activity
Enables the transmembrane transfer of an anion by a voltage-gated channel. An anion is a negatively charged ion. A voltage-gated channel is a channel whose open state is dependent on the voltage across the membrane in which it is embedded.
Identifier: GO:0008308
Parent terms: is a voltage-gated monoatomic ion channel activity; is a monoatomic anion channel activity
Child terms with annotated genes: voltage-gated chloride channel activity (8)
